Organism: Caenorhabditis elegans
Source: WormEnrichr library GO Biological Process AutoRIF Predicted zscore
Set type: genes predicted for the term from their co-expression with genes already linked to it

Genes (200):
myrf-2, gpcp-1, pac-1, madd-2, egl-4, tsct-2, sea-2, wnk-1, unc-33, mig-38, K10C3.4, cls-3, zfh-2, wdfy-3, csk-1, F57A8.1, M03C11.1, ipla-2, R04E5.8, daf-4, ctbp-1, rpi-2, ckr-2, scd-1, mbk-2,
nhr-88, K05F1.6, daf-1, nlr-1, daf-5, F28C1.3, sup-37, gck-4, unc-16, daf-2, rbf-1, mtm-3, egl-27, zag-1, camt-1, sax-7, gei-8, trpp-9, twk-2, rgs-6, F10E7.9, cnk-1, plx-2, unc-44, jnk-1,
hif-1, rbc-2, unc-103, miz-1, ptp-3, chd-7, lin-14, nsy-1, mrck-1, dsh-1, ten-1, hda-4, zfp-1, B0198.3, nhr-4, tol-1, C29H12.6, pis-1, nhr-20, pqn-41, qui-1, Y71G10AR.4, toe-4, unc-40, F28E10.1,
hlh-30, M02E1.1, unc-10, trp-2, pqn-20, atf-7, rbc-1, aex-3, unc-73, cpna-5, pitp-1, skn-1, egl-2, hmr-1, gpb-1, coh-1, ehs-1, let-711, dkf-2, ckk-1, mnk-1, afd-1, egl-30, set-16, olrn-1,
spc-1, pde-3, tbc-8, Y54G2A.26, dyn-1, rabx-5, dgk-1, Y39G10AR.11, dgk-3, ist-1, cbp-1, frpr-19, Y57G11C.18, M01B12.4, lin-17, unc-79, nhl-3, K09F5.6, F39C12.1, cnt-2, nrx-1, daf-3, pde-2, smp-1, jac-1,
rgs-1, F07C6.4, daf-19, T04C9.1, pcf-11, C24A8.6, pkc-1, tub-2, din-1, adm-2, plc-1, rpm-1, unc-2, vab-15, fmil-1, vab-1, ddr-2, F58D5.5, nhr-1, unc-14, gbb-1, sma-9, akap-1, F26F12.3, cam-1,
frm-7, dip-2, unc-26, sipa-1, egl-10, bet-1, plx-1, nca-2, bris-1, T28B11.1, lat-1, unc-80, let-765, grk-1, Y43F8C.3, jip-1, bug-1, dpy-21, atg-9, magi-1, W06H8.6, mpz-1, zoo-1, unc-34, unc-70,
Y50D7A.8, ddr-1, syd-1, sam-10, lst-6, mdt-15, par-1, kin-4, vps-50, snx-27, phkb-1, dop-5, trk-1, ssl-1, nhl-2, F54C8.6, let-526, ldb-1, fnip-2, unc-51, cfi-1, W03G11.4, lin-59, pqn-87, pdzd-8

Gene list: positive regulation of signal transduction (GO:0009967)
